Organism: Homo sapiens
Source: miEAA, miRTarBase mature

microRNAs (57):
hsa-miR-6783-3p hsa-miR-6836-3p hsa-miR-3973 hsa-miR-6821-3p hsa-miR-4524a-3p hsa-miR-508-3p hsa-miR-199a-3p hsa-miR-1304-3p hsa-miR-6868-3p hsa-miR-6791-3p hsa-miR-520g-3p hsa-miR-498-5p hsa-miR-6727-3p hsa-miR-410-3p hsa-miR-26b-5p hsa-miR-1297 hsa-miR-130b-5p hsa-miR-6736-3p hsa-miR-6742-3p hsa-miR-660-3p hsa-miR-6778-3p hsa-miR-4722-3p hsa-miR-551b-5p hsa-miR-26a-5p hsa-miR-6890-3p
hsa-miR-199b-3p hsa-miR-1264 hsa-miR-5697 hsa-miR-514b-5p hsa-miR-203a-3p hsa-miR-5001-3p hsa-miR-1343-3p hsa-miR-23a-5p hsa-miR-6877-3p hsa-miR-6852-5p hsa-miR-1976 hsa-miR-5007-5p hsa-miR-3129-5p hsa-miR-23b-5p hsa-miR-936 hsa-miR-939-3p hsa-miR-6829-3p hsa-miR-32-5p hsa-miR-942-5p hsa-miR-6819-3p hsa-miR-520h hsa-miR-4635 hsa-miR-222-5p hsa-miR-1-3p hsa-miR-513c-5p
hsa-miR-4753-3p hsa-miR-6747-3p hsa-miR-4279 hsa-miR-4465 hsa-miR-6809-3p hsa-miR-562 hsa-miR-10a-3p

microRNA set: RGS17
